histone acetyltransferase activity
Gallus gallus, Gene Ontology annotations

Catalysis of the reaction: L-lysyl-[histone] + acetyl-CoA = N6-acetyl-L-lysyl-[histone] + CoA + H+.

Identifier: GO:0004402
Synonyms: histone acetylase activity; histone lysine acetyltransferase activity
Parent terms: is a protein-lysine-acetyltransferase activity; is a histone modifying activity
Child terms with annotated genes: histone H3 acetyltransferase activity (14); histone H4 acetyltransferase activity (16); histone H2A acetyltransferase activity (2); histone H2B acetyltransferase activity (2); histone H1 acetyltransferase activity (2)
Aspect: molecular function
Evidence codes: IBA biological aspect of ancestor; IEA electronic annotation

Genes annotated directly (7):
- CREBBP (CREB binding protein): enables, IEA; IBA
- EP300 (E1A binding protein p300): enables, IEA; IBA
- KAT14 (lysine acetyltransferase 14): enables, IBA
- NAA60 (N-alpha-acetyltransferase 60, NatF catalytic subunit): enables, IBA
- PHF10 (PHD finger protein 10): enables, IBA
- TAF10 (TATA-box binding protein associated factor 10): contributes to, IEA
- TAF9 (TATA-box binding protein associated factor 9): contributes to, IEA

Genes annotated directly: enables, IEA (13):
A0A8V0X4Y2, A0A8V0X885, CLOCK, HAT1, KAT2A, KAT2B, KAT6A, KAT6B, KAT7, LOC121111906, MCM3AP, NCOA3, TAF1

Further genes annotated to more specific terms (11):
- NAA50 (N(alpha)-acetyltransferase 50, NatE catalytic subunit)
- USP22 (ubiquitin specific peptidase 22)
- JADE1 (jade family PHD finger 1)
- NAA40 (N(alpha)-acetyltransferase 40, NatD catalytic subunit)
- ING4 (inhibitor of growth family member 4)
- BRPF1 (bromodomain and PHD finger containing 1)
- ATF2 (activating transcription factor 2)
- BRD1 (bromodomain containing 1)
- ING3 (inhibitor of growth family member 3)
- MEAF6 (MYST/Esa1-associated factor 6)
- BRPF3 (bromodomain and PHD finger containing 3)
